Disease: intellectual developmental disorder with hypotonia, impaired speech, and dysmorphic facies
Species: Homo sapiens
Database: Alliance of Genome Resources disease annotations
Description: An autosomal dominant intellectual developmental disorder that is characterized by global developmental delay with impaired intellectual development and poor or absent speech, hypotonia, ophthalmologic abnormalities, and nonspecific dysmorphic features, and that has material basis in heterozygous mutation in the TNPO2 gene on chromosome 19p13.
Identifier: DOID:0081262
Synonyms: IDDHISD; TNPO2-related condition
Parent terms: is a autosomal dominant intellectual developmental disorder; is a Facies; is a Language Development Disorders; is a Muscle Hypotonia
Evidence codes: IAGP association of genotype and phenotype; IEA electronic annotation

Associated genes (2):
- TNPO1 (transportin 1): implicated via orthology, IEA based on Tnpo (Dme)
- TNPO2 (transportin 2): implicated, IAGP | implicated via orthology, IEA based on Tnpo (Dme)
